# Diminishment of social interactions

Organism: Homo sapiens
Source: Human Phenotype Ontology gene annotations

A reduction in the tendency of a person to seek or maintain social connections or interactions with others compared to previous norms for an individual.

Genes with this phenotype in their diseases (1):
- EIF4A2 (eukaryotic translation initiation factor 4A2): neurodevelopmental disorder with hypotonia and speech delay, with or without seizures (OMIM:620455, 1/1)

Identifier: HP:5200310
Synonyms: Reduced, declined or lessened social interactions
Parent terms: is a Abnormal change in social behavior
